maintenance of cell number
Danio rerio, Gene Ontology annotations

Any process by which the numbers of cells of a particular type or in a tissue are maintained.

Identifier: GO:0098727
Parent terms: is a developmental process
Child terms with annotated genes: stem cell population maintenance (25)
Aspect: biological process
Evidence codes: IMP mutant phenotype

Genes annotated directly (1):
- ltk (leukocyte receptor tyrosine kinase): acts upstream of or within, IMP PMID:26801003

Further genes annotated to more specific terms (25):
med14 si:ch211-207g17.3 notch1b tal1 cdh2 fezf2 her2 nanos3 ccr2 mettl3 nanos2 her15.2 lin28ab prdm14 nr5a2 nampt1 piwil2 her4.4 her4.5 bsx her4.2 celsr1a mettl14 adad1 her4.3
